acyl-CoA dehydrogenase activity
Mus musculus, Gene Ontology annotations

Catalysis of the reaction: a 2,3-saturated acyl-CoA + H+ oxidized [electron-transfer flavoprotein] = a (2E)-enoyl-CoA + reduced [electron-transfer flavoprotein].

Identifier: GO:0003995
Synonyms: acyl CoA dehydrogenase activity; acyl coenzyme A dehydrogenase activity; acyl-CoA reductase activity
Parent terms: is a oxidoreductase activity, acting on the CH-CH group of donors, with a flavin as acceptor
Child terms with annotated genes: glutaryl-CoA dehydrogenase activity (1); long-chain fatty acyl-CoA dehydrogenase activity (5); short-chain fatty acyl-CoA dehydrogenase activity (5); very-long-chain fatty acyl-CoA dehydrogenase activity (4); medium-chain fatty acyl-CoA dehydrogenase activity (8)
Aspect: molecular function
Evidence codes: IBA biological aspect of ancestor; IEA electronic annotation; IMP mutant phenotype; ISO sequence orthology; ISS sequence or structural similarity

Genes annotated directly (12):
- Ivd (isovaleryl coenzyme A dehydrogenase): enables, IEA
- Acad11 (acyl-Coenzyme A dehydrogenase family, member 11): enables, IMP PMID:39174697; IBA; IEA; ISO
- Acadm (acyl-Coenzyme A dehydrogenase, medium chain): enables, IEA; ISS; ISO
- Acad9 (acyl-Coenzyme A dehydrogenase family, member 9): enables, IEA; IBA; ISO
- Acadsb (acyl-Coenzyme A dehydrogenase, short/branched chain): enables, IEA; IBA; ISO; ISO (part of L-isoleucine catabolic process; occurs in mitochondrial matrix) PMID:6874697
- Acad8 (acyl-Coenzyme A dehydrogenase family, member 8): enables, IEA; ISO PMID:12359132
- Gcdh (glutaryl-Coenzyme A dehydrogenase): enables, IEA
- Acad10 (acyl-Coenzyme A dehydrogenase family, member 10): enables, IMP PMID:39174697; IBA; IEA; ISO
- Acadvl (acyl-Coenzyme A dehydrogenase, very long chain): enables, IEA; ISS; ISO
- Acad12 (acyl-Coenzyme A dehydrogenase family, member 12): enables, IBA; ISO
- Acads (acyl-Coenzyme A dehydrogenase, short chain): enables, IEA; ISS; ISO
- Acadl (acyl-Coenzyme A dehydrogenase, long-chain): enables, IEA
